Organism: Homo sapiens
Source: miEAA, miRPathDB GO Biological process mature

microRNAs (4):
hsa-miR-200c-3p, hsa-miR-21-5p, hsa-miR-378a-3p, hsa-miR-451a

microRNA set: negative regulation of transporter activity
